Plasma cells
Homo sapiens, ImSig immune signatures

Genes (31):
ALG14, CD38, CEP128, EAF2, GLCCI1, GUSBP11, IGH, IGHA1, IGHD, IGHG3, IGHM, IGKC, IGKV1D-13, IGLC1, IGLJ3, IGLL3P, IGLV1-44, IGLV@, ITM2C, JCHAIN, MYO1D, MZB1, PDIA5, PLPP5, PRDX4,
SEC11C, SPATS2, TNFRSF17, TPD52, TRAM2, TXNDC5
